GO term: nucleotide-sugar metabolic process
Species: Homo sapiens
Database: Gene Ontology annotations
Description: The cellular chemical reactions and pathways involving nucleotide-sugars, any nucleotide-carbohydrate in which the distal phosphoric residue of a nucleoside 5'-diphosphate is in glycosidic linkage with a monosaccharide or monosaccharide derivative.
Identifier: GO:0009225
Synonyms: nucleotide-sugar metabolism
Parent terms: is a nucleoside phosphate metabolic process; is a carbohydrate derivative metabolic process
Child terms with annotated genes: UDP-alpha-D-glucose metabolic process (5); UDP-N-acetylglucosamine metabolic process (13); nucleotide-sugar biosynthetic process (28); UDP-N-acetylgalactosamine metabolic process (3); GDP-mannose metabolic process (10); UDP-D-xylose metabolic process (1); GDP-L-fucose metabolic process (7); CMP-N-acetylneuraminate metabolic process (5); UDP-glucuronate metabolic process (2)
Aspect: biological process
Evidence codes: IBA biological aspect of ancestor; IEA electronic annotation

Genes annotated directly (2):
- PARG (poly(ADP-ribose) glycohydrolase): involved in, IBA
- TGDS (TDP-glucose 4,6-dehydratase): involved in, IEA

Further genes annotated to more specific terms (40):
- UGGT1 (UDP-glucose glycoprotein glucosyltransferase 1)
- FPGT (fucose-1-phosphate guanylyltransferase)
- GMPPA (GDP-mannose pyrophosphorylase A)
- UGP2 (UDP-glucose pyrophosphorylase 2)
- GNPDA1 (glucosamine-6-phosphate deaminase 1)
- NAGK (N-acetylglucosamine kinase)
- GNPDA2 (glucosamine-6-phosphate deaminase 2)
- EXTL2 (exostosin like glycosyltransferase 2)
- GALT (galactose-1-phosphate uridylyltransferase)
- UAP1 (UDP-N-acetylglucosamine pyrophosphorylase 1)
- UXS1 (UDP-glucuronate decarboxylase 1)
- GMDS (GDP-mannose 4,6-dehydratase)
- PMM2 (phosphomannomutase 2)
- FUOM (fucose mutarotase)
- GFPT2 (glutamine--fructose-6-phosphate transaminase 2)
- GMPPB (GDP-mannose pyrophosphorylase B)
- UGGT2 (UDP-glucose glycoprotein glucosyltransferase 2)
- UGDH (UDP-glucose 6-dehydrogenase)
- GUK1 (guanylate kinase 1)
- SLC35A3 (solute carrier family 35 member A3)
- GNE (glucosamine (UDP-N-acetyl)-2-epimerase/N-acetylmannosamine kinase)
- GFPT1 (glutamine--fructose-6-phosphate transaminase 1)
- NANS (N-acetylneuraminate synthase)
- NANP (N-acetylneuraminic acid phosphatase)
- PMM1 (phosphomannomutase 1)
- AMDHD2 (amidohydrolase domain containing 2)
- HK1 (hexokinase 1)
- GFUS (GDP-L-fucose synthase)
- GNPNAT1 (glucosamine-phosphate N-acetyltransferase 1)
- UAP1L1 (UDP-N-acetylglucosamine pyrophosphorylase 1 like 1)
- CMAHP (cytidine monophospho-N-acetylneuraminic acid hydroxylase, pseudogene)
- B4GALNT2 (beta-1,4-N-acetyl-galactosaminyltransferase 2 (SID blood group))
- FCSK (fucose kinase)
- PGM3 (phosphoglucomutase 3)
- MPI (mannose phosphate isomerase)
- ENTPD5 (ectonucleoside triphosphate diphosphohydrolase 5)
- CSGALNACT1 (chondroitin sulfate N-acetylgalactosaminyltransferase 1)
- CMAS (cytidine monophosphate N-acetylneuraminic acid synthetase)
- FUT8 (fucosyltransferase 8)
- SLC35C1 (solute carrier family 35 member C1)
